GO term: meiosis I cell cycle process
Species: Rattus norvegicus
Database: Gene Ontology annotations
Description: A process that contributes to the first meiotic division. The first meiotic division is the reductive division resulting in the separation of homologous chromosome pairs.
Identifier: GO:0061982
Synonyms: first meiotic cell division
Parent terms: is a meiotic cell cycle process
Child terms with annotated genes: meiotic DNA recombinase assembly (2); meiotic strand invasion (1); meiotic mismatch repair (2); meiotic DNA repair synthesis (4); resolution of meiotic recombination intermediates (17); meiotic gene conversion (3); meiosis I (146); G2/MI transition of meiotic cell cycle (2); meiotic DNA double-strand break formation (9); metaphase/anaphase transition of meiosis I (1)
Aspect: biological process
Evidence codes: IEA electronic annotation

Genes annotated directly (1):
- Prdm9 (PR/SET domain 9): involved in, IEA

Further genes annotated to more specific terms (148):
Actb, Actr10, Actr1a, Ago4, Ankle1, Ankrd31, Atm, Aurka, Bag6, Bend2, Birc5, Brca2, Brdt, Brip1, Brme1, Btbd18, C14h1orf146, Capza1, Capzb, Ccnb1ip1, Ccnb2, Ccne1, Ccne2, Cdc20, Cdc25b,
Cenpe, Cenpx, Cep63, Chtf18, Cks2, Cpeb1, Dctn1, Dctn2, Dctn3, Dctn4, Dctn5, Dctn6, Ddx4, Dmc1, Dmrtc2, Dnmt3l, Ehmt2, Eme1, Eme2, Ercc4, Ercc4l1, Espl1, Fancd2, Fancm, Fbxo47,
Fbxo5, Fignl1, Firrm, Fmn2, Foxj2, Foxj3, Gsk3b, Haspin, Hfm1, Hormad1, Hormad2, Hsf2bp, Hspa2, Iho1, Ing2, Kash5, M1ap, Mael, Majin, Mcmdc2, Mei1, Mei4, Meikin, Meiob, Meioc,
Mlh1, Mlh3, Mnd1, Morc2b, Mov10l1, Mre11, Msh4, Msh5, Mus81, Mybl1, Ndc1, Ndc80, Plk1, Pms2, Pnma5, Psmc3ip, Psmd13, Pttg1, Rad21l1, Rad50, Rad51, Rad51c, Rec114, Rec8, Rmi1,
Rnf212, Rnf212b, Rpl10l, Sgo1, Sgo2, Shoc1, Siah1, Sirt7, Six6os1, Skp1, Slc25a31, Slc2a8, Slx4, Spata22, Spdya, Spidr, Spo11, Stag3, Sun1, Swsap1, Syce1, Syce1l, Syce2, Syce3, Sycp1,
Sycp3, Syde1, Tdrd9, Terb1, Terb2, Terf1, Tex11, Tex12, Tex15, Tex19.1, Top2a, Top2b, Top6bl, Trip13, Ubb, Ube2b, Ubr2, Uchl3, Wapl, Zcwpw1, Zscan21, Zswim7, Zwint
